Gene list: activation of MAPK activity (GO:0000187)
Species: Drosophila melanogaster
Database: FlyEnrichr library GO Biological Process GeneRIF
Set type: genes linked to the term through PubMed papers that mention both

Genes (21):
Dsor1 Raf p38b MKP-4 Usp47 TrpA1 ras Mocs2B hep krz wg Ask1 Mkk4 p53 poe Rel rl 192347 how imd RyR
